# DNA helicase activity

Organism: Homo sapiens
Source: miEAA, miRPathDB GO Molecular function mature

microRNAs (8):
hsa-miR-193b-3p, hsa-miR-615-3p, hsa-miR-6891-5p, hsa-miR-1296-5p, hsa-miR-2909, hsa-miR-192-5p, hsa-miR-3173-3p, hsa-miR-215-5p
